MP_ABNORMAL_BRONCHIOLE_MORPHOLOGY
Mus musculus, MSigDB 2026.2.Mm, Mammalian Phenotype Ontology

any structural anomaly of the conducting airway of the lungs found terminal to the bronchi; these structures contain neither cartilage nor mucous-secreting glands; the epithelium of the bronchioles becomes thinner with each branching

Exact source: MP:0002267

Members (35):
Abca3, Adam17, Bag6, Cby1, Cdk10, Celsr1, Crb3, Crh, Egfr, Errfi1, Fbln5, Fbn1, Fgfr2, Fstl1, Gata1, Hes1, Hikeshi, Hoxa5, Ifi27l2a, Itga3, Lipa, Lox, Lpo, Mir155, Mmp14,
Nfib, Nr3c1, Pura, Robo1, Samd1, Thbs1, Timp3, Tk1, Vangl2, Wfdc2
